Cyclohexyl-3-phenylurea
Homo sapiens, Probes & Drugs

Targets (4):
- RAB9A (RAB9A, member RAS oncogene family): biochemical pActivity 5.25
- EPHX2 (epoxide hydrolase 2): biochemical pActivity 5.99
- EPHX1 (epoxide hydrolase 1): biochemical pActivity 5.86
- SMN1 (survival of motor neuron 1, telomeric): biochemical pActivity 5.1
